GO0016494 c x c chemokine receptor activity
Mus musculus, miEAA, miRWalk GO mature

microRNAs (2):
- mmu-miR-150-5p
- mmu-miR-9-5p
